Organism: Canis lupus familiaris
Source: Gene Ontology annotations
Aspect: biological process
Evidence codes: IEA electronic annotation

Genes annotated directly (3):
- GPLD1 (glycosylphosphatidylinositol specific phospholipase D1): involved in, IEA
- LRP6 (LDL receptor related protein 6): involved in, IEA
- SMO (smoothened, frizzled class receptor): involved in, IEA

GO term: cellular response to cholesterol
Any process that results in a change in state or activity of a cell (in terms of movement, secretion, enzyme production, gene expression, etc.) as a result of a cholesterol stimulus.
Identifier: GO:0071397
Parent terms: is a cellular response to sterol; is a response to cholesterol; is a cellular response to alcohol
